NFE2L2 (NFE2 like bZIP transcription factor 2)
Homo sapiens, TFLink, small-scale evidence

Targets (19):
- BRCA1 (BRCA1 DNA repair associated): chromatin immunoprecipitation assay, inferred by curator [ReMap, TRRUST]; PMID 29126285, 29087512, 23353771
- CAT (catalase): chromatin immunoprecipitation assay, inferred by curator [ReMap, TRRUST]; PMID 29126285, 29087512, 22493435
- CFTR (CF transmembrane conductance regulator): inferred by curator [TRRUST]; PMID 29087512, 20309604
- CXCL8 (C-X-C motif chemokine ligand 8): chromatin immunoprecipitation assay, inferred by curator [GTRD, ReMap, TRRUST]; PMID 21925595, 29087512, 29126285, 27924024
- FMR1 (fragile X messenger ribonucleoprotein 1): chromatin immunoprecipitation assay, inferred by curator [FANTOM4_via_DoRothEA, ReMap]; PMID 29126285, 16500891, 20211142
- GCLC (glutamate-cysteine ligase catalytic subunit): chromatin immunoprecipitation assay, inferred by curator [GTRD, ORegAnno, PAZAR, ReMap, TFactS_via_DoRothea, TRRUST]; PMID 29126285, 16054171, 15629866, 26578589, 22459801, 22761861 and 3 more
- GLYAT (glycine-N-acyltransferase): inferred by curator [TRRUST]; PMID 29087512, 22493435
- GSS (glutathione synthetase): chromatin immunoprecipitation assay, inferred by curator [GTRD, ReMap, TRRUST]; PMID 22213475, 29126285, 27924024, 15890065, 29087512
- GSTA1 (glutathione S-transferase alpha 1): inferred by curator [KEGG_via_DoRothEA, TRRUST]; PMID 22459801, 29087512, 16551619, 27899662
- HBB (hemoglobin subunit beta): chromatin immunoprecipitation assay, inferred by curator [GTRD, TRRUST]; PMID 15206576, 29087512, 27924024
- HMOX1 (heme oxygenase 1): chromatin immunoprecipitation assay, inferred by curator [GTRD, KEGG_via_DoRothEA, TRRUST]; PMID 17942419, 27899662, 16551619, 24035498, 22459801, 21982894 and 3 more
- KRT16 (keratin 16): inferred by curator [TRRUST]; PMID 29087512, 18629308
- MTHFR (methylenetetrahydrofolate reductase): chromatin immunoprecipitation assay, inferred by curator [GTRD, ReMap, TRRUST]; PMID 27924024, 29087512, 29126285, 16551619
- NQO1 (NAD(P)H quinone dehydrogenase 1): chromatin immunoprecipitation assay, inferred by curator [GTRD, KEGG_via_DoRothEA, ReMap, TRRUST]; PMID 29126285, 11013233, 27899662, 11035254, 22459801, 27924024 and 1 more
- SDHB (succinate dehydrogenase complex iron sulfur subunit B): chromatin immunoprecipitation assay, inferred by curator [ReMap, TRRUST]; PMID 9492280, 29087512, 29126285
- SOD1 (superoxide dismutase 1): chromatin immunoprecipitation assay, inferred by curator [GTRD, ReMap, TRRUST]; PMID 29126285, 29087512, 22493435, 27924024
- SOD2 (superoxide dismutase 2): chromatin immunoprecipitation assay, inferred by curator [GTRD, TRRUST]; PMID 29087512, 22493435, 27924024
- SQSTM1 (sequestosome 1): chromatin immunoprecipitation assay, inferred by curator [GTRD, IntAct_via_DoRothEA, KEGG_via_DoRothEA, ReMap]; PMID 29126285, 24234451, 27899662, 20452972, 27924024
- UGT2B7 (UDP glucuronosyltransferase family 2 member B7): chromatin immunoprecipitation assay, inferred by curator [GTRD, TRRUST]; PMID 18622263, 29087512, 27924024
